Phagosome
Rattus norvegicus, miEAA, KEGG mature

microRNAs (11):
rno-miR-144-3p rno-miR-124-3p rno-miR-29b-3p rno-miR-17-5p rno-miR-125a-5p rno-miR-199a-5p rno-miR-27a-3p rno-miR-344b-1-3p rno-miR-181c-5p rno-miR-125a-3p rno-miR-455-5p
